# DNDI1416975

Organism: Homo sapiens
Source: DGIdb

Targets (5):
- ALDH1A1 (aldehyde dehydrogenase 1 family member A1): DTC
- SMAD3 (SMAD family member 3): DTC
- GMNN (geminin DNA replication inhibitor): DTC
- TARDBP (TAR DNA binding protein): DTC
- ATXN2 (ataxin 2): DTC
